Organism: Homo sapiens
Source: Enrichr library Rummagene kinases
Set type: gene sets mined from supplementary tables of open-access papers
Resource: https://rummagene.com/

Genes (20):
- AARS1 (alanyl-tRNA synthetase 1)
- AIMP1 (aminoacyl tRNA synthetase complex interacting multifunctional protein 1)
- AIMP2 (aminoacyl tRNA synthetase complex interacting multifunctional protein 2)
- CARS1 (cysteinyl-tRNA synthetase 1)
- DARS1 (aspartyl-tRNA synthetase 1)
- EEF1E1 (eukaryotic translation elongation factor 1 epsilon 1)
- EPRS1 (glutamyl-prolyl-tRNA synthetase 1)
- FARSA (phenylalanyl-tRNA synthetase subunit alpha)
- FARSB (phenylalanyl-tRNA synthetase subunit beta)
- HARS1 (histidyl-tRNA synthetase 1)
- IARS1 (isoleucyl-tRNA synthetase 1)
- KARS1 (lysyl-tRNA synthetase 1)
- NARS1 (asparaginyl-tRNA synthetase 1)
- PTPRF (protein tyrosine phosphatase receptor type F)
- RARS1 (arginyl-tRNA synthetase 1)
- TARS1 (threonyl-tRNA synthetase 1)
- TARS3 (threonyl-tRNA synthetase 3)
- VARS1 (valyl-tRNA synthetase 1)
- WARS1 (tryptophanyl-tRNA synthetase 1)
- YARS1 (tyrosyl-tRNA synthetase 1)

Gene set: PMC4636271-pone.0142253.s007.xlsx-HEK 293T-S2 Table The Amount Of Endogenous ARS Proteins In All Fractions Of HEK 293T EPHA3
Study: PMC4636271
